Gene list: MDA-MB-435S
Species: Homo sapiens
Database: Enrichr library DepMap WG CRISPR Screens Broad CellLines 2019
Set type: genes whose CRISPR knockout reduces the fitness of a cancer cell line
Resource: https://depmap.org/

Genes (322):
CA5A, CYB5B, ASPM, JHY, AMD1, KMT5A, VPS37C, PEX6, ZC3H10, FBXW11, KRTAP10-9, STK40, USP14, ZC3HC1, ACSL3, BHLHA15, KLF7, SLC35E2A, TFB1M, TAF1A, TSC22D2, SREBF1, NDUFS1, API5, DMRTA2,
NPIPB6, RHPN1, TIPRL, CDK4, CYP4F11, HOXD13, RPL35A, CCNC, NGLY1, ATP1B3, ARHGEF5, COX18, RPL22, PDCD6IP, EP300, IPPK, MPP3, ZNF24, RPUSD4, COG5, USP17L5, FSAF1, BRAF, COG7, ERCC4,
SETD1B, ZNF593, MCRS1, TRNP1, MED24, OXSM, ADNP, BRD2, MAP2K1, SLX1A, SLX9, PA2G4, TEKT2, GTF2H2, KAT7, MAFF, ZNF629, GFPT1, SOX9, WDR83, MRPL30, MRPL24, CCDC43, DNM1, SOCS3,
MINDY1, GTSE1, SLC4A7, INO80B, MRPL22, IGF1R, TADA1, CDCA3, OST4, MRPL44, PGM3, KLHDC8A, PARN, BET1, NDUFB5, COXFA4, TRIT1, GSDMD, SUCO, HNRNPCL1, BRD8, NAA40, IFNLR1, APOBEC3G, LIN52,
CASZ1, BTF3, SCAF4, HPCA, PARL, ZEB2, ZNF335, PEX1, KPNA6, RPS26, LSM10, SLC39A10, AGO1, RBIS, KIF18B, KIFBP, IQCC, CTAGE9, CIT, MRPL23, ADAMTS7, NDUFB3, GTF3C3, IRS2, KRTAP19-3,
GEMIN2, NDUFA5, PTCD1, MRPS28, SPRING1, SLC7A1, UBE2G2, LLPH, UQCC1, FAAP20, AHSA1, FURIN, YWHAZ, LRRC15, CNPY2, MRPL58, DPPA5, RPL13A, PDZK1IP1, ZNF133, TTLL11, MPHOSPH6, PTP4A2, SNAP29, NBPF15,
TFAP2C, SPSB1, RPIA, DDN, KIF2A, EGLN2, NFATC2IP, NDUFA10, CTC1, WBP1L, CLCC1, OGDH, COA6, MAPK15, KIF20A, AGO2, PPP2R2A, FECH, EEF1E1, NUP58, DSTYK, AHCYL1, UTP6, PRDX2, TPM4,
CEP55, WDTC1, FAM161B, FASN, COIL, LMLN, UFC1, GPHRA, MAP2K7, SLBP, ZNF384, ZC3H13, POLR1G, ZBTB7A, CHST4, NDUFB9, CBLN1, ACTR3, NUP50, SUCLG1, MRPS2, NDUFS3, LUC7L2, GPATCH4, NAGLU,
ZMPSTE24, RHEB, COP1, MECR, NAA30, COX11, SET, ARF6, COQ7, REXO2, OAT, DNAJC21, RPUSD3, PLEKHN1, CS, ELAVL1, ACLY, ZNF511, SRSF4, PTTG1, FOXL2, SEMA3F, TMEM127, SLC3A2, CAMLG,
SUDS3, SPDYE1, BOLA2, KHSRP, DDRGK1, SYT15, PI4KB, NSUN4, DDI2, GNPNAT1, PDS5A, TAF3, MRPL37, MAPKAP1, DDX19B, TBL1XR1, RPRD2, XRCC4, CENPL, ATG4B, KCTD10, PPP6R3, MED23, NDUFB2, OR4N2,
SLC25A19, DET1, DDA1, NDUFC2, PDCL, RAC3, TMT1A, NISCH, LENG1, KPNA2, PIGH, TMEM82, DFFB, MRPS30, EIF5AL1, TIAL1, CCDC6, OXA1L, NDUFA9, GIGYF1, ESPN, UBIAD1, UFSP2, ATP6V0D1, ODR4,
PTMA, TM7SF2, NSMCE4A, RNF223, GOLT1B, OR6C6, MTERF4, EIF3J, ATP5F1A, MAPK1, GOLGA6L10, BRPF1, H3C11, HS6ST1, ATP5PB, SREK1, CYB5R4, SOX10, TWF1, CSH2, ANKS6, CCDC137, PRAMEF17, STT3A, MINDY2,
DPY30, PEX10, GPATCH1, COG6, TRMT61A, OSBPL7, MEAF6, PPME1, EMC2, MAPRE1, NDUFS8, PRAMEF5, HSD17B4, CTBP2, OPA1, GON4L, BPTF, FLYWCH1, DUSP4, HEATR3, NEMF, CEP68
